GO term: negative regulation of DNA damage checkpoint
Species: Rattus norvegicus
Database: Gene Ontology annotations
Description: Any process that stops, prevents, or reduces the frequency, rate or extent of a DNA damage checkpoint.
Identifier: GO:2000002
Parent terms: is a negative regulation of cell cycle checkpoint; is a regulation of DNA damage checkpoint
Regulates: negatively regulates DNA damage checkpoint signaling
Child terms with annotated genes: negative regulation of mitotic DNA damage checkpoint (1)
Aspect: biological process
Evidence codes: IMP mutant phenotype; ISO sequence orthology

Genes annotated directly (2):
- Brd4 (bromodomain containing 4): involved in, ISO
- Chek2 (checkpoint kinase 2): involved in, IMP PMID:20637979

Further genes annotated to more specific terms (1):
Ppp1r10
